Pathway: ticlopidine pharmacokinetics pathway
Species: Homo sapiens
Database: Rat Genome Database Pathway Ontology annotations
Description: The pathway of processing - absorption, distribution, metabolism or elimination - of ticlopidine, a platelet aggregation inhibitor. Genetic variations can result in changes in the availability of the drug.
Identifier: PW:0001732
Parent terms: is a ticlopidine drug pathway
Evidence codes: EXP inferred from experiment

Genes annotated directly (1):
- P2RY12 (purinergic receptor P2Y12): EXP from SMPDB
